Disease: conjunctivitis
Species: Xenopus tropicalis
Database: Alliance of Genome Resources disease annotations
Description: A conjunctival disease characterized by an inflammation of the conjunctiva, the outermost layer of the eye and the inner surface of the eyelids.
Identifier: DOID:6195
Synonyms: conjunctivitides
Parent terms: is a conjunctival disease
Child terms with annotated genes: plasminogen deficiency type I (1); chronic conjunctivitis (26); keratoconjunctivitis (9); bacterial conjunctivitis (9)
Evidence codes: IEA electronic annotation

Associated genes (12):
- LOC100492134 (complement C3): marker via orthology, IEA based on C3 (Hsa)
- LOC108646250 (complement C3): marker via orthology, IEA based on C3 (Hsa)
- LOC100497762 (complement C3): marker via orthology, IEA based on C3 (Hsa)
- mmp2 (matrix metallopeptidase 2): implicated via orthology, IEA based on Mmp2 (Rno)
- LOC101734099 (complement C3): marker via orthology, IEA based on C3 (Hsa)
- plg (plasminogen): implicated via orthology, IEA based on PLG (Hsa)
- ptafr (platelet activating factor receptor): marker via orthology, IEA based on Ptafr (Rno)
- c3 (complement C3): marker via orthology, IEA based on C3 (Hsa)
- LOC100497914 (complement C3): marker via orthology, IEA based on C3 (Hsa)
- cfb (complement factor B): marker via orthology, IEA based on CFB (Hsa)
- LOC100491968 (complement C3): marker via orthology, IEA based on C3 (Hsa)
- LOC100492966 (A.superbus venom factor 1): marker via orthology, IEA based on C3 (Hsa)

Further genes annotated to more specific terms (42):
- ccl5 (chemokine (C-C motif) ligand 5)
- ccr2 (chemokine (C-C motif) receptor 2)
- col1a1 (collagen, type I, alpha 1)
- cxcl2 (C-X-C motif chemokine ligand 2)
- cxcl8a (C-X-C motif chemokine ligand 8a gene 1)
- cxcl8a.2 (C-X-C motif chemokine ligand 8a gene 2)
- cxcl8b.2 (C-X-C motif chemokine ligand 8b gene 2)
- fas (Fas cell surface death receptor)
- ifng (interferon gamma)
- il10 (interleukin 10)
- il4r (interleukin 4 receptor)
- il6 (interleukin 6)
- irf1 (interferon regulatory factor 1)
- lamp2 (lysosomal-associated membrane protein 2)
- lck (LCK proto-oncogene, Src family tyrosine kinase)
- LOC100485197 (mucin-2)
- LOC100485356 (mucin-2)
- LOC100485405 (mucin-2)
- LOC100485927 (toll-like receptor 2 type-2)
- LOC100490280 (mucin-2)
- LOC100492329 (mucin-2)
- LOC100494743 (intercellular adhesion molecule 5)
- LOC100494747 (mucin-2)
- LOC100494903 (intercellular adhesion molecule 5)
- LOC100497756 (mucin-2)
- LOC100498223 (mucin-2)
- LOC100498375 (mucin-2)
- LOC105948365 (uncharacterized LOC105948365)
- LOC108647333 (mucin-2-like)
- LOC116412004 (mucin-16-like)
- maml1 (mastermind like transcriptional coactivator 1)
- mhc1-uaa (major histocompatibility complex, class I, UA alpha chain)
- mhc1-uca (major histocompatibility complex, class 1, UC alpha chain)
- muc1 (mucin 1, cell surface associated)
- muc2 (mucin 2, oligomeric mucus/gel-forming)
- muc4.2 (mucin 4 gene 2)
- muc5ac (mucin 5AC, oligomeric mucus/gel-forming)
- pla2g2d (phospholipase A2 group IID)
- tlr2 (toll like receptor 2)
- tlr9 (toll like receptor 9)
- tnc (tenascin C)
- tnf (tumor necrosis factor)
